microRNA set: positive regulation of interleukin-6-mediated signaling pathway (GO:0070105)
Species: Mus musculus
Database: miEAA, GO Annotations indirect mature

microRNAs (2):
mmu-miR-124-3p, mmu-miR-155-5p
